Structure: epithelium of dorsal pelvic urethra of female
Species: Mus musculus
Database: Alliance of Genome Resources curated wild-type expression
Identifier: EMAPA:32264
Parent terms: part of epithelium of pelvic urethra of female
Child terms with annotated genes: superficial cell layer of dorsal pelvic urethra of female (23); basal cell layer of dorsal pelvic urethra of female (38); intermediate cell layer of dorsal pelvic urethra of female (42)
Aspect: anatomical structure

Genes expressed here (52):
- Amhr2 (anti-Mullerian hormone type 2 receptor): (TS25, RNA in situ)
- Axin2 (axin 2): (TS25, RNA in situ)
- Baz2a (bromodomain adjacent to zinc finger domain, 2A): (TS25, RNA in situ)
- Bmi1 (Bmi1 proto-oncogene, polycomb ring finger): (TS25, RNA in situ)
- Cd24a (CD24a antigen): (TS25, RNA in situ)
- Cd44 (CD44 antigen): (TS25, RNA in situ); (TS27, RNA in situ)
- Cdh1 (cadherin 1): (TS25, RNA in situ)
- Dnmt1 (DNA methyltransferase 1): (TS23, RNA in situ); (TS24, RNA in situ); 4 more
- Dnmt3a (DNA methyltransferase 3A): (TS23, RNA in situ); (TS26, RNA in situ); 4 more
- Dnmt3b (DNA methyltransferase 3B): (TS25, RNA in situ); (TS23, RNA in situ); 1 more
- Eaf2 (ELL associated factor 2): (TS25, RNA in situ)
- Esrrg (estrogen-related receptor gamma): (TS25, RNA in situ)
- Fgf9 (fibroblast growth factor 9): (TS25, RNA in situ)
- Fzd7 (frizzled class receptor 7): (TS25, RNA in situ)
- Gata2 (GATA binding protein 2): (TS25, RNA in situ)
- Grhl2 (grainyhead like transcription factor 2): (TS25, RNA in situ)
- Ilf3 (interleukin enhancer binding factor 3): (TS25, RNA in situ)
- Itga3 (integrin alpha 3): (TS25, RNA in situ)
- Itga6 (integrin alpha 6): (TS25, RNA in situ)
- Jag1 (jagged 1): (TS25, RNA in situ)
- Kdm1a (lysine (K)-specific demethylase 1A): (TS28, RNA in situ); (TS26, RNA in situ); 4 more
- Kit (Kit proto-oncogene receptor tyrosine kinase): (TS25, RNA in situ)
- Kremen1 (kringle containing transmembrane protein 1): (TS25, RNA in situ)
- Krt14 (keratin 14): (TS25, RNA in situ)
- Krt20 (keratin 20): (TS25, RNA in situ)
- Krt7 (keratin 7): (TS25, RNA in situ)
- Lrp5 (low density lipoprotein receptor-related protein 5): (TS25, RNA in situ)
- Mbd2 (methyl-CpG binding domain protein 2): (TS24, RNA in situ); (TS25, RNA in situ); 2 more
- Mif (macrophage migration inhibitory factor (glycosylation-inhibiting factor)): (TS25, RNA in situ)
- Pelo (pelota mRNA surveillance and ribosome rescue factor): (TS25, RNA in situ)
- Ptk2 (PTK2 protein tyrosine kinase 2): (TS25, RNA in situ)
- Rac1 (Rac family small GTPase 1): (TS25, RNA in situ)
- Rgs5 (regulator of G-protein signaling 5): (TS25, RNA in situ)
- Rnf187 (ring finger protein 187): (TS25, RNA in situ)
- Ror2 (receptor tyrosine kinase-like orphan receptor 2): (TS25, RNA in situ)
- Rspo1 (R-spondin 1): (TS25, RNA in situ)
- Sema3c (sema domain, immunoglobulin domain (Ig), short basic domain, secreted, (semaphorin) 3C): (TS25, RNA in situ)
- Snai2 (snail family zinc finger 2): (TS25, RNA in situ)
- Snai3 (snail family zinc finger 3): (TS25, RNA in situ)
- Sprr1a (small proline-rich protein 1A): (TS25, RNA in situ)
- Srd5a2 (steroid 5 alpha-reductase 2): (TS25, RNA in situ)
- Upk1b (uroplakin 1B): (TS25, RNA in situ)
- Upk3a (uroplakin 3A): (TS25, RNA in situ)
- Wdr77 (WD repeat domain 77): (TS25, RNA in situ)
- Wnt10a (WNT family member 10A): (TS25, RNA in situ)
- Wnt10b (WNT family member 10B): (TS25, RNA in situ) PMID:21936019; (TS25, RNA in situ)
- Wnt16 (WNT family member 16): (TS25, RNA in situ)
- Wnt2b (wingless-type MMTV integration siteWNT): (TS25, RNA in situ)
- Wnt3a (WNT family member 3A): (TS25, RNA in situ)
- Wnt4 (WNT family member 4): (TS25, RNA in situ)
- Wnt5a (WNT family member 5A): (TS25, RNA in situ)
- Wnt6 (WNT family member 6): (TS25, RNA in situ)

Further genes annotated to more specific terms (3):
Wnt7b Tmprss2 Lrp6
